Organism: Homo sapiens
Source: Enrichr library Rummagene kinases
Set type: gene sets mined from supplementary tables of open-access papers
Resource: https://rummagene.com/

Genes (22):
AIM2 APCS CADM3 CRP DUSP23 FCER1A MNDA OR10J1 OR10J5 OR10K2 OR10T2 OR10X1 OR10Z1 OR6K2 OR6K3 OR6K6 OR6N1 OR6N2 OR6P1 OR6Y1 PYHIN1 SPTA1

Gene list: PMC5189935-pmed.1002201.s013.xlsx-HR HER2- Amplification-1Q23 2 ERBB2
Study: PMC5189935
